Organism: Mus musculus
Source: Enrichr library COVID-19 Related Gene Sets 2021
Set type: gene sets from coronavirus studies: infection signatures, host interactors and screen hits
Resource: https://maayanlab.cloud/covid19/

Genes (409):
Aldh6a1, Kif1c, Sema4g, Uqcrh, Acsl1, Cyb5a, Abat, Gnmt, Eef2, Alb, Aldh8a1, Adh5, Pcbp2, Pctp, Tmbim6, Nr1d2, Glyctk, Reep6, Akr1d1, Chdh, Ttc36, Prkd3, Serpina6, Bdh1, Gpt,
Epn1, Adi1, Slc7a2, Tkfc, Mpc2, Suclg1, Gne, Aadac, Ndufv1, Ttr, Apoa5, Sdhb, Upb1, Aldob, Ahcy, Phb2, Ptprf, Hoga1, Npc1, Kyat3, Echdc2, Rxra, Sephs2, Nudt7, Ccs,
Cxcl12, Hpgd, Urod, Ass1, Tprkb, Nrn1, Bphl, Retreg2, Nipsnap1, Nit2, Serpinc1, Prpf8, Ccni, Cideb, Faah, Slc17a2, Ugt1a5, Paics, Eif4a2, Ccdc107, Vdac1, Pccb, Gckr, Slc37a4, Hmgcl,
Acbd5, Isoc1, Ivd, Gys2, Ppdpf, Bckdha, Nrp1, Eva1a, Idh3g, Igfbp4, Sord, Gch1, Etfa, Slc16a2, Wbp1l, Idh2, Me1, Nr1d1, Pxmp2, Abcc2, Aspdh, Elovl5, Lpcat3, Acot12, Atp11c,
Acad11, Tlcd2, Uqcr11, Inmt, Tob1, Usf2, Dcxr, Selenop, Ebp, Eif4b, Ppara, Msra, Pcyox1, Aifm1, Stard4, Acaa2, Prdx4, Prlr, Rgs16, Tle5, Yif1a, Cul4a, Hgfac, Retsat, Asl,
Fggy, Upp2, Pck1, Sult1a1, Nr1h4, Igfbp2, Acsm5, Mdh1, Zdhhc9, Agxt, Coq9, Fabp1, Ugp2, Dpm3, Uqcrc1, Oaz1, Ehhadh, Cyb5b, Sdhd, Ddt, Agmat, Bbox1, Acad8, Khk, Ehd3,
Amdhd1, Asgr1, Ech1, Hsd17b6, Lpin1, Tecr, Dpyd, Ugt3a1, Pank1, Mcee, Uqcrc2, Erg28, F5, Hibch, Pklr, Rdx, Ppp2r5a, Hyi, Mettl26, Etfb, Ndst1, Sdha, Cfhr2, Adk, Pttg1ip,
Asgr2, Slc25a1, Slc27a2, Hsd17b2, Iah1, Chp1, Phyh, Dmgdh, Pdha1, Slc25a23, Bche, Aass, Pipox, Hal, Mpc1, Papss2, Acy3, Cat, Pah, Oaf, Hadh, Pcsk6, Hsd17b10, Gchfr, Aldh9a1,
Otc, Rnf13, Ftcd, Apoa2, Pecr, Aqp9, Lipc, Mrpl28, Poldip2, Hs6st1, Rarres2, Shmt2, Apoc4, Sc5d, Dbp, Dhrs1, Cisd1, Echdc3, Hgd, Itih2, C8g, Ndufb9, Ndufa9, Prodh2, Abca6,
Ndufs1, Slc6a12, Slco2b1, Decr2, Proc, Abcg5, Pdcd4, Oat, Vkorc1, Sqor, Cyp1a2, Galk1, Gjb1, Nadk2, Lypla1, Pex16, Fmc1, Cox4i1, Spp2, Mthfd1, Pdk2, Eif4ebp2, Dpys, Fads1, Galm,
Etfdh, Gcgr, Mat1a, Slc38a2, Gstt2, Gamt, Xylb, Ugt1a1, Gcdh, Ttpa, Adipor2, Cps1, Baat, Echs1, Hsd17b11, Por, Slc2a2, Ecm1, Cyb5r3, Slc38a3, Pmpcb, Gna12, Fah, Scarb1, Sidt2,
Abcb6, Ctdsp1, Sirt3, Nsmf, Ephx2, Cmtm8, Abcc6, Stab2, Bhlhe40, Dctpp1, Ddah1, Haao, Dhdh, Slc27a5, Hmgcs2, Slc47a1, Agt, Mlxipl, Gsto1, Idh3b, Ugt2a3, Pltp, Pemt, Mgam, Wdtc1,
Cmbl, Slc25a10, Cyp8b1, Sec24a, Aldh3a2, Pcyt2, Cbs, Apoc3, Gpd1, Cox6c, Abcb11, Scap, Got2, Higd2a, Vwa8, Fmo3, Ndufa10, Aco1, Mknk2, Sucla2, Rdh16, Mpst, Mtss1, Ndufb5, Aldh4a1,
Furin, Maob, Gm2a, Klkb1, Lpin2, Hpd, Cyp2e1, Nedd4, Iqgap2, Acot13, Stard7, Cluh, Proz, Acsf2, Lactb2, Ptms, Tef, Tmem183a, Aqp1, Rmnd5a, Elovl2, Deptor, Serpinf1, Mia2, Gstz1,
Slc10a1, Stard10, Ak3, Hsd11b1, Mgll, Gcsh, Ak2, Bnip3, Slc25a13, Ndufs2, Ndrg2, Uroc1, Abcd3, Klf15, Gpx1, Ndufb10, Cisd3, Prodh, Mmut, Hacl1, Nr1i3, Gsta3, Cpt1a, Rbp4, Cyc1,
Prdx6, Amt, Ece1, Afm, Alad, Shmt1, Tmem50a, Sdr42e1, Gstt1, Perp, Acox1, Fads2, Plpp3, Tst, Sec14l2, Idh1, Kyat1, Igfals, Tdo2, Etnk2, Pygl, Abhd14b, Acads, Tmem106b, Slc38a4,
Tspan12, Ghr, Eci1, Sardh, Suox, Ogdh, Stbd1, Slc29a1, Tmprss6

Gene set: 500 genes down-regulated by MHV-A59 in murine liver cells from GSE146074 5d
Study: GSE146074
